Organism: Macaca mulatta
Source: Gene Ontology annotations
Aspect: cellular component
Evidence codes: IBA biological aspect of ancestor; IEA electronic annotation

Genes annotated directly (4):
- TDRKH (tudor and KH domain containing): located in, IEA
- GTSF1 (gametocyte specific factor 1): is active in, IEA
- MAEL (maelstrom spermatogenic transposon silencer): is active in, IBA | located in, IEA
- TDRD9 (tudor domain containing 9): located in, IEA

GO term: piP-body
A P granule that contains the PIWIL4-TDRD9 module, a set of proteins that act in the secondary piRNA pathway.
Identifier: GO:0071547
Parent terms: is a P granule
